# mice-inbred-balb-c

Organism: Homo sapiens
Source: Harmonizome dataset Phosphosite Textmining Biological Term Annotations
Set type: biological term
Association: protein-biological term associations by occurrence of biological term in abstracts of publications describing phosphosite on protein
Measurement: association by text-mining

Genes (144):
- ADAM12 (ADAM metallopeptidase domain 12)
- AKT1 (AKT serine/threonine kinase 1)
- AKT1S1 (AKT1 substrate 1)
- ALDH1L1 (aldehyde dehydrogenase 1 family member L1)
- ALK (ALK receptor tyrosine kinase)
- APP (amyloid beta precursor protein)
- ARHGAP31 (Rho GTPase activating protein 31)
- ARHGAP5 (Rho GTPase activating protein 5)
- ATF2 (activating transcription factor 2)
- AURKA (aurora kinase A)
- BAD (BCL2 associated agonist of cell death)
- BIRC5 (baculoviral IAP repeat containing 5)
- BTK (Bruton tyrosine kinase)
- CACNA1C (calcium voltage-gated channel subunit alpha1 C)
- CAMK2A (calcium/calmodulin dependent protein kinase II alpha)
- CAV1 (caveolin 1)
- CD28 (CD28 molecule)
- CD44 (CD44 molecule (IN blood group))
- CD79A (CD79a molecule)
- CDK16 (cyclin dependent kinase 16)
- CDK5 (cyclin dependent kinase 5)
- CEACAM1 (CEA cell adhesion molecule 1)
- CEBPA (CCAAT enhancer binding protein alpha)
- CEBPB (CCAAT enhancer binding protein beta)
- CHUK (component of inhibitor of nuclear factor kappa B kinase complex)
- CLK2 (CDC like kinase 2)
- CPEB1 (cytoplasmic polyadenylation element binding protein 1)
- CREB1 (cAMP responsive element binding protein 1)
- CREM (cAMP responsive element modulator)
- CSF1R (colony stimulating factor 1 receptor)
- CTNNB1 (catenin beta 1)
- DAB1 (DAB adaptor protein 1)
- DLGAP5 (DLG associated protein 5)
- DLX3 (distal-less homeobox 3)
- DNER (delta/notch like EGF repeat containing)
- EGFR (epidermal growth factor receptor)
- EIF4E (eukaryotic translation initiation factor 4E)
- EIF4G1 (eukaryotic translation initiation factor 4 gamma 1)
- ERBB3 (erb-b2 receptor tyrosine kinase 3)
- ESR1 (estrogen receptor 1)
- EZR (ezrin)
- FAF1 (Fas associated factor 1)
- FOS (Fos proto-oncogene, AP-1 transcription factor subunit)
- FOXO1 (forkhead box O1)
- GAB1 (GRB2 associated binding protein 1)
- GSK3A (glycogen synthase kinase 3 alpha)
- GSK3B (glycogen synthase kinase 3 beta)
- H3C1 (H3 clustered histone 1)
- HAVCR1 (hepatitis A virus cellular receptor 1)
- HTR1B (5-hydroxytryptamine receptor 1B)
- ICOS (inducible T cell costimulator)
- IDO1 (indoleamine 2,3-dioxygenase 1)
- IKBKB (inhibitor of nuclear factor kappa B kinase subunit beta)
- IL4R (interleukin 4 receptor)
- IRF4 (interferon regulatory factor 4)
- ITGAM (integrin subunit alpha M)
- JAK1 (Janus kinase 1)
- JAK2 (Janus kinase 2)
- JUN (Jun proto-oncogene, AP-1 transcription factor subunit)
- KAT2A (lysine acetyltransferase 2A)
- KCNK2 (potassium two pore domain channel subfamily K member 2)
- KRT20 (keratin 20)
- KRT8 (keratin 8)
- LAT (linker for activation of T cells)
- LIPE (lipase E, hormone sensitive type)
- LPIN1 (lipin 1)
- MAP2K1 (mitogen-activated protein kinase kinase 1)
- MAP3K5 (mitogen-activated protein kinase kinase kinase 5)
- MAPK1 (mitogen-activated protein kinase 1)
- MAPK14 (mitogen-activated protein kinase 14)
- MAPK3 (mitogen-activated protein kinase 3)
- MAPK8 (mitogen-activated protein kinase 8)
- MAPKAPK2 (MAPK activated protein kinase 2)
- MAPT (microtubule associated protein tau)
- MET (MET proto-oncogene, receptor tyrosine kinase)
- MIF (macrophage migration inhibitory factor)
- MPZ (myelin protein zero)
- MYOZ2 (myozenin 2)
- NDRG1 (N-myc downstream regulated 1)
- NFKBIA (NFKB inhibitor alpha)
- NPHP1 (nephrocystin 1)
- NR3C1 (nuclear receptor subfamily 3 group C member 1)
- NR4A1 (nuclear receptor subfamily 4 group A member 1)
- NTRK1 (neurotrophic receptor tyrosine kinase 1)
- NUMB (NUMB endocytic adaptor protein)
- PAG1 (phosphoprotein membrane anchor with glycosphingolipid microdomains 1)
- PCBP1 (poly(rC) binding protein 1)
- PDGFRB (platelet derived growth factor receptor beta)
- PDPK1 (3-phosphoinositide dependent protein kinase 1)
- PGR (progesterone receptor)
- PKD2 (polycystin 2, transient receptor potential cation channel)
- PLCG2 (phospholipase C gamma 2)
- PLIN1 (perilipin 1)
- PLN (phospholamban)
- PPARGC1A (PPARG coactivator 1 alpha)
- PPP2CA (protein phosphatase 2 catalytic subunit alpha)
- PPP2R5C (protein phosphatase 2 regulatory subunit B'gamma)
- PRDX1 (peroxiredoxin 1)
- PRKAA1 (protein kinase AMP-activated catalytic subunit alpha 1)
- PRKAA2 (protein kinase AMP-activated catalytic subunit alpha 2)
- PRKACA (protein kinase cAMP-activated catalytic subunit alpha)
- PRKCA (protein kinase C alpha)
- PRKCB (protein kinase C beta)
- PRKCD (protein kinase C delta)
- PRKCZ (protein kinase C zeta)
- PRKD1 (protein kinase D1)
- PRKDC (protein kinase, DNA-activated, catalytic subunit)
- PRL (prolactin)
- PTK2 (protein tyrosine kinase 2)
- PTMA (prothymosin alpha)
- PTPN11 (protein tyrosine phosphatase non-receptor type 11)
- PYGL (glycogen phosphorylase L)
- RB1 (RB transcriptional corepressor 1)
- RELA (RELA proto-oncogene, NF-kB subunit)
- RGS7 (regulator of G protein signaling 7)
- RHO (rhodopsin)
- RPS6 (ribosomal protein S6)
- RPS6KA1 (ribosomal protein S6 kinase A1)
- RPS6KA5 (ribosomal protein S6 kinase A5)
- RPS6KB1 (ribosomal protein S6 kinase B1)
- SLC9A3 (solute carrier family 9 member A3)
- SMAD1 (SMAD family member 1)
- SNAI1 (snail family transcriptional repressor 1)
- SNRNP70 (small nuclear ribonucleoprotein U1 subunit 70)
- SRC (SRC proto-oncogene, non-receptor tyrosine kinase)
- STAT1 (signal transducer and activator of transcription 1)
- STAT3 (signal transducer and activator of transcription 3)
- STAT4 (signal transducer and activator of transcription 4)
- STAT5A (signal transducer and activator of transcription 5A)
- STAT6 (signal transducer and activator of transcription 6)
- STMN1 (stathmin 1)
- SYK (spleen associated tyrosine kinase)
- TBX21 (T-box transcription factor 21)
- TCF7L2 (transcription factor 7 like 2)
- TGFBR2 (transforming growth factor beta receptor 2)
- TNIK (TRAF2 and NCK interacting kinase)
- TP53 (tumor protein p53)
- TRAF2 (TNF receptor associated factor 2)
- TRIM28 (tripartite motif containing 28)
- TSC1 (TSC complex subunit 1)
- VAV1 (vav guanine nucleotide exchange factor 1)
- VIM (vimentin)
- YWHAH (tyrosine 3-monooxygenase/tryptophan 5-monooxygenase activation protein eta)
- YWHAZ (tyrosine 3-monooxygenase/tryptophan 5-monooxygenase activation protein zeta)
